Relations of Homo sapiens EPS15 in MSigDB transcription factor motif sets, through Pathway Commons

EPS15 has its expression controlled by MAF; SP1; SPZ1.